Organism: Macaca mulatta
Source: Gene Ontology annotations
Aspect: biological process
Evidence codes: IEA electronic annotation

Genes annotated directly (3):
- KRT16 (keratin 16): involved in, IEA
- FERMT1 (FERM domain containing kindlin 1): involved in, IEA
- KRT2 (keratin 2): involved in, IEA

GO term: keratinocyte migration
The directed movement of a keratinocyte, epidermal cells which synthesize keratin, from one site to another.
Identifier: GO:0051546
Parent terms: is a epithelial cell migration
